Organism: Danio rerio
Source: Alliance of Genome Resources curated wild-type expression
Aspect: zebrafish anatomy

Genes expressed here (13):
- auts2b (activator of transcription and developmental regulator AUTS2 b): (Hatching:Long-pec, RNA in situ) PMID:28626003
- cdon (cell adhesion associated, oncogene regulated): (Pharyngula:Prim-5, RNA in situ) PMID:37390228; (Hatching:Long-pec, RNA in situ) PMID:37390228
- celsr1a (cadherin EGF LAG seven-pass G-type receptor 1a): (Pharyngula:Prim-15, RNA in situ) PMID:35213071; (Pharyngula:Prim-5, RNA in situ) PMID:35213071
- gdf6a (growth differentiation factor 6a): (Pharyngula:Prim-5, RNA in situ) PMID:18191121
- lmx1ba (LIM homeobox transcription factor 1, beta a): (Pharyngula:Prim-25, RNA in situ) PMID:27553035; (Hatching:Long-pec, RNA in situ) PMID:27553035; 3 more
- lmx1bb (LIM homeobox transcription factor 1, beta b): (Pharyngula:Prim-5, RNA in situ) PMID:27553035; (Hatching:Long-pec, RNA in situ) PMID:27553035; 1 more
- mb (myoglobin): (Larval:Day 4, RNA in situ) PMID:19378255
- ovol1a (ovo-like zinc finger 1a): (Segmentation:10-13 somites, RNA in situ) PMID:20463035; (Pharyngula:Prim-5, RNA in situ) PMID:20463035
- slit3 (slit homolog 3 (Drosophila)): (Hatching:Long-pec, RNA in situ) PMID:11161558
- unc5b (unc-5 netrin receptor B): (Pharyngula:Prim-25, RNA in situ) PMID:23806443; (Pharyngula:Prim-5, RNA in situ) PMID:23806443; 1 more
- unc5cb (unc-5 netrin receptor Cb): (Pharyngula:Prim-25, RNA in situ) PMID:23806443; (Hatching:Long-pec, RNA in situ) PMID:23806443
- wnt1 (wingless-type MMTV integration site family, member 1): (Segmentation:20-25 somites, RNA in situ) PMID:18191121; (Pharyngula:Prim-5, RNA in situ) PMID:18191121; 1 more
- zic4 (zic family member 4): (Segmentation:20-25 somites, RNA in situ) PMID:18191121; (Pharyngula:Prim-5, RNA in situ) PMID:18191121

Further genes annotated to more specific terms (13):
- atp1b3a (ATPase Na+/K+ transporting subunit beta 3a)
- bmp5 (bone morphogenetic protein 5)
- bnc2 (basonuclin zinc finger protein 2)
- irx1b (iroquois homeobox 1b)
- msx1b (muscle segment homeobox 1b)
- msx3 (muscle segment homeobox 3)
- neo1a (neogenin 1a)
- otx2b (orthodenticle homeobox 2b)
- pdlim5a (PDZ and LIM domain 5a)
- sema3d (sema domain, immunoglobulin domain (Ig), short basic domain, secreted, (semaphorin) 3D)
- vgll4a (vestigial-like family member 4a)
- wnt3a (wingless-type MMTV integration site family, member 3A)
- zbtb10 (zinc finger and BTB domain containing 10)

Structure: roof plate
Multi-tissue structure that is the dorsal-most aspect of the developing neural tube.
Identifier: ZFA:0007058
Parent terms: is a anatomical entity; is a multi-tissue structure; part of central nervous system
Child terms with annotated genes: roof plate midbrain region (5); roof plate spinal cord region (7); roof plate rhombomere region (2); roof plate diencephalic region (4); roof plate neural tube region (5)
